TG(16:0/20:4(8Z,11Z,14Z,17Z)/24:1(15Z))
Homo sapiens, Harmonizome dataset HMDB Metabolites of Enzymes

Link: http://www.hmdb.ca/metabolites/HMDB44541
Set type: metabolite
Association: protein-metabolite associations by manual literature curation
Measurement: association by literature curation

Genes (34):
- CETP (cholesteryl ester transfer protein)
- PLB1 (phospholipase B1)
- PNLIP (pancreatic lipase)
- APOA5 (apolipoprotein A5)
- DGAT2 (diacylglycerol O-acyltransferase 2)
- LIPG (lipase G, endothelial type)
- MTTP (microsomal triglyceride transfer protein)
- MOGAT1 (monoacylglycerol O-acyltransferase 1)
- MOGAT3 (monoacylglycerol O-acyltransferase 3)
- PNPLA3 (patatin like domain 3, 1-acylglycerol-3-phosphate O-acyltransferase)
- CD36 (CD36 molecule (CD36 blood group))
- CES1 (carboxylesterase 1)
- APOE (apolipoprotein E)
- LIPE (lipase E, hormone sensitive type)
- MOGAT2 (monoacylglycerol O-acyltransferase 2)
- APOA1 (apolipoprotein A1)
- APOA4 (apolipoprotein A4)
- APOC3 (apolipoprotein C3)
- LPL (lipoprotein lipase)
- MGLL (monoglyceride lipase)
- CEL (carboxyl ester lipase)
- DGAT1 (diacylglycerol O-acyltransferase 1)
- CPT2 (carnitine palmitoyltransferase 2)
- CPT1B (carnitine palmitoyltransferase 1B)
- PNPLA4 (patatin like domain 4, phospholipase and triacylglycerol lipase)
- LIPC (lipase C, hepatic type)
- PNLIPRP1 (pancreatic lipase related protein 1)
- APOB (apolipoprotein B)
- LIPF (lipase F, gastric type)
- P4HB (prolyl 4-hydroxylase subunit beta)
- LIPA (lipase A, lysosomal acid type)
- CPT1A (carnitine palmitoyltransferase 1A)
- SLC27A1 (solute carrier family 27 member 1)
- PNLIPRP2 (pancreatic lipase related protein 2 (gene/pseudogene))
